# ZNF134 (zinc finger protein 134)

Organism: Homo sapiens
Source: ChEA3 tissue library, endocrine glands
Content: genes co-expressed with the factor in samples of this tissue

Co-expressed genes (300):
RP11-33O4.2 ENOPH1 ACTG1P20 AC004813.1 USP50 AL358852.1 RPL12P10 RP11-390K5.1 FASLG RP11-959F10.5 PLSCR5 AC010492.5 RP11-481K16.2 RP1-228P16.7 AC096649.1 RP11-1166P10.7 CTD-2015H6.2 IGBP1P1 HNRNPA1P38 RPL12P25 ATXN7L1 RP11-25H11.1 RP11-3L10.3 AC025750.5 RP11-420H19.3
RAD51B HNRNPA1P22 ACTG1P14 SNX29P1 SACK1C ADAMTS16 RP11-115L11.1 NOXRED1 RPL26P35 RP11-359H3.1 RP11-389O22.5 AC093106.4 JMJD4 RP4-570O12.2 RP11-118H4.1 TUBB8P7 RPL5P10 AC017083.2 RPL15P20 ACTBP8 AC009362.2 WNT9A AP000350.10 AP000687.1 RPL23AP71
INTS9 RP11-529H20.3 RPS11P5 TMCO2 OSGEP RPS27P23 AC008065.1 RPS4XP6 STYXL1 EIF3LP2 LY86 RSU1P2 AC096664.1 ABI3 CTD-2073O6.1 AC012501.3 FMO9P SELENOWP1 RHOG CTD-2124B8.2 AIMP2 RPL23AP35 ANKRD37 FNDC5 ANHX
PABPC1P4 ACTBP14 ALS2 RBM18 LRRC3 RP11-159H3.1 RP11-330H6.5 NTAQ1 RP11-734J24.1 RPL21P129 RP11-288H12.3 AC018735.1 SAMD1 RPSAP19 NFATC2 RPS26P28 HCCS AC010677.5 CD53 RPS4XP13 CTC-429P9.4 EEF1A1P24 RPL5P17 SEC22A ACYP1
TUBAP2 PDE4B TREM2 HTR1D ZNF112 RP11-23E10.4 RPL36P2 FBXO11 TYROBP RP11-383G10.3 RPS27AP1 RPSAP47 PTMAP2 TMEM42 RPSAP4 ACTG1P15 MYL12BP2 CTA-351J1.1 ZW10 BORCS5 MTND2P9 AC005480.1 AC008753.3 YDJC ARHGDIG
LZIC RP11-193E15.4 BLNK RP11-435F13.2 RPL5P9 H3P16 GPX1 ALKBH7 YIPF1 RASL12 ULK2 LY6G5C RP11-7F17.1 C21orf58 CYTH4 RB1 CAMKMT AC079250.1 RP11-175B9.3 MTRNR2L5 RNASE6 ZNF227 ALDOAP2 EEF1A1P19 POLR2K
SNRPA LAT2 RP11-12M9.4 FTH1P1 RP11-829H16.2 ARMH3 TAF13 RPS11P7 PM20D2 BDH1 TSSC2 RP11-34P1.2 RPS3P6 LATS1 TLR3 ZNFX1 CCDC142 OTOA SLC13A4 DOK1 TMEM18 TTC16 RP11-665C16.9 FUT2BP EEF1GP2
SGMS1 TMEM267 PMS2P4 GCSAML EEF1A1P22 ALOX5 MILR1 HLA-DRB3 ZNF672 FTLP5 RPL23AP57 INTS14 TSPAN19 NME7 ZNF71 NT5C3B FSCN3 RP11-583F2.1 RPS26P15 FBXO6 HNRNPA1P39 RFX1 IGBP1 RP11-778D9.4 TIMM9
GMCL1 PMVK GATC RPL23AP65 GIMAP5 HERC2P4 RP11-691N7.6 RP11-564A8.4 SMN2 RPS15P5 AC073333.1 EIF4EBP1 KCNJ14 HECW1 LMNTD1 ZFAND2B PYHIN1 NHEJ1 CDK10 MRPL48 HUS1 PPM1D CD48 PKMYT1 IDNK
HARBI1 GTSF1 ADAM5 RP11-114H7.1 PRELID3A STX6 TMEM147 ST7L NAP1L1P1 CPPED1 CNOT8 NUDT9 ZNF786 UGT2A1 RPS3AP47 CD68 BANF1P3 UBE2R2 RUFY2 RPL23AP63 RPL3P7 VEGFB CTC-575D19.1 CYP2F1 PFN1P2
FCER1G PARVG NFKBIA ESCO2 FRG2 SNX10 TRMT13 PPCS CTC-484M2.1 EIF3H IMPDH1 RP11-889L3.1 HNRNPA1P4 ZNG1F EEF1A1P11 TWF2 CHST15 C1QC IRF2 PTPN18 MTND5P10 CSF2RA KRT10-AS1 ZNF701 RBIS
RP11-134K1.2 AL023806.1 HMGXB4 C1QB NUP35 UTP25 ENPP6 IFI27L2 FCGRT TECRL SP140L CST3 JMY POLR1F RP11-192H23.4 RPL10AP6 KIAA2013 RP11-298I3.5 CCDC120 EEF1A1P9 DCUN1D4 SNAP47 COPS9 GIMAP4 RAB33B
